Organism: Mus musculus
Source: Mouse Genome Informatics, Mammalian Phenotype annotations of single-gene genotypes

Genes whose perturbation gives this phenotype (20):
- Ccn2 (cellular communication network factor 2): Ccn2<tm1Kml>/Ccn2<tm1Kml> PMID:12736220
- Phospho1 (phosphatase, orphan 1): Phospho1<m1Jlm>/Phospho1<m1Jlm> PMID:20684022
- Prrx1 (paired related homeobox 1): Prrx1<tm1Tex>/Prrx1<tm1Tex> PMID:7758948
- Ifitm5 (interferon induced transmembrane protein 5): Ifitm5<tm1Nha>/Ifitm5<tm1Nha> PMID:20838829; Ifitm5<em1Pmof>/Ifitm5<+> PMID:29174564
- Ano5 (anoctamin 5): Ano5<em1Huyi>/Ano5<em1Huyi> PMID:30712070; Ano5<em2Huyi>/Ano5<em2Huyi> PMID:34841576
- Fgf18 (fibroblast growth factor 18): Fgf18<tm1Dor>/Fgf18<tm1Dor> PMID:11937493
- Dbf (doublefoot): Dbf/Dbf<+> PMID:9062079
- Smpd3 (sphingomyelin phosphodiesterase 3, neutral): Smpd3<fro>/Smpd3<fro> PMID:8456819
- Gli3 (GLI-Kruppel family member GLI3): Gli3<tm1Urt>/Gli3<tm1Urt> PMID:11978771
- Smoc1 (SPARC related modular calcium binding 1): Smoc1<Tn(sb-lacZ,GFP)IR3.PV384Jtak>/Smoc1<Tn(sb-lacZ,GFP)IR3.PV384Jtak> PMID:21194678
- Zeb1 (zinc finger E-box binding homeobox 1): Zeb1<tm2Yhi>/Zeb1<tm2Yhi> PMID:9389660
- Il6st (interleukin 6 signal transducer): Il6st<tm1Kish>/Il6st<tm1Kish> PMID:14617570
- Slc26a2 (solute carrier family 26 (sulfate transporter), member 2): Slc26a2<tm1Aros>/Slc26a2<tm1Aros> PMID:15703192
- Lnpk (lunapark, ER junction formation factor): Lnpk<Ul>/Lnpk<+> PMID:2338491; Lnpk<Ul>/Lnpk<Ul> PMID:8978061
- Pkdcc (protein kinase domain containing, cytoplasmic): Pkdcc<tm1Hssk>/Pkdcc<tm1Hssk> PMID:19097194
- Cyp51 (cytochrome P450, family 51): Cyp51<tm1.1Bfro>/Cyp51<tm1.1Bfro> PMID:21705796
- Sox9 (SRY (sex determining region Y)-box 9): Sox9<tm1Crm>/Sox9<+> PMID:11371614
- twl: twl/twl PMID:10700192
- Sc5d (sterol-C5-desaturase): Sc5d<tm1Fdp>/Sc5d<tm1Fdp> PMID:12812989
- Fgfr3 (fibroblast growth factor receptor 3): Fgfr3<tm4.1Cxd>/Fgfr3<+> PMID:11406607; Fgfr3<tm5.1Cxd>/Fgfr3<+> PMID:11181569; Fgfr3<tm1Llm>/Fgfr3<+> PMID:19073250

Phenotype: bowed tibia
increased curvature of the medial and larger of the two bones of the lower leg
Identifier: MP:0004358
Synonyms: bent tibia
Parent terms: is a abnormal tibia morphology
